microRNA set: HAGH
Species: Homo sapiens
Database: miEAA, NPInter mature

microRNAs (14):
hsa-miR-629-3p, hsa-miR-1539, hsa-miR-582-3p, hsa-miR-340-3p, hsa-miR-1229-3p, hsa-miR-455-3p, hsa-miR-18a-3p, hsa-miR-323a-3p, hsa-miR-4264, hsa-miR-892b, hsa-miR-3141, hsa-miR-18b-3p, hsa-miR-30d-3p, hsa-miR-3177-3p
